microRNA set: 15-hydroxyprostaglandin dehydrogenase (NADP+) activity (GO:0047021)
Species: Homo sapiens
Database: miEAA, GO Annotations indirect mature

microRNAs (15):
- hsa-miR-921
- hsa-miR-1250-3p
- hsa-miR-190a-3p
- hsa-miR-93-3p
- hsa-miR-5694
- hsa-miR-3606-5p
- hsa-miR-186-5p
- hsa-miR-3174
- hsa-miR-323a-3p
- hsa-miR-153-5p
- hsa-miR-3161
- hsa-miR-599
- hsa-miR-484
- hsa-miR-92a-3p
- hsa-miR-1909-5p
